negative regulation of hypoxia-inducible factor-1alpha signaling pathway
Homo sapiens, Gene Ontology annotations

Any process that stops, prevents or reduces the frequency, rate or extent of hypoxia-inducible factor-1alpha signaling pathway.

Identifier: GO:1902072
Synonyms: down regulation of HIF1alpha pathway; down regulation of hypoxia-inducible factor-1alpha signaling pathway; down regulation of hypoxia-inducible factor-1alpha signalling pathway; down-regulation of HIF1alpha pathway; down-regulation of hypoxia-inducible factor-1alpha signaling pathway; down-regulation of hypoxia-inducible factor-1alpha signalling pathway
Parent terms: is a negative regulation of cellular response to hypoxia; is a regulation of hypoxia-inducible factor-1alpha signaling pathway; is a negative regulation of intracellular signal transduction
Regulates: negatively regulates hypoxia-inducible factor-1alpha signaling pathway
Aspect: biological process
Evidence codes: IDA direct assay

Genes annotated directly (1):
- EGLN1 (egl-9 family hypoxia inducible factor 1): involved in, IDA PMID:16956324
